Organism: Mus musculus
Source: miEAA, GO Annotations indirect mature

microRNAs (7):
mmu-miR-1931, mmu-miR-3065-5p, mmu-miR-328-3p, mmu-miR-331-3p, mmu-miR-486a-5p, mmu-miR-486b-5p, mmu-miR-5125

microRNA set: pyroptosome complex assembly (GO:1904270)
